ZNF880 (Homo sapiens): relations recorded in curated interaction databases

ZNF880 interacts with AR (BIND) [PMID 16137620]; ARHGAP24 (BioGRID) [PMID 36168627]; ATF2 (BIND) [PMID 15546613]; BLVRA (BIND) [PMID 16137620]; CARM1 (BIND) [PMID 16137620]; CDC6 (BIND) [PMID 16109380]; CLDN11 (BIND) [PMID 15924147]; CREBBP (BIND) [PMID 15829968]; CTNNB1 (BIND) [PMID 15829968]; E2F4 (BIND) [PMID 11799067, 15525513, 15782160]; EP300 (BIND) [PMID 16137620]; HMGA1 (BIND) [PMID 15924147]; JUN (BIND) [PMID 15546613]; KAT5 (BIND) [PMID 15829968]; MBD3 (BIND) [PMID 14633992]; MCM5 (BIND) [PMID 16109380]; MECP2 (BIND) [PMID 14633992]; MED1 (BIND) [PMID 16137620]; NCOA1 (BIND) [PMID 16137620]; NCOA2 (BIND) [PMID 16137620]; NCOA3 (BIND) [PMID 16137620]; ORC1 (BIND) [PMID 16109380]; ORC2 (BIND) [PMID 15910003, 16109380]; ORC4 (BIND) [PMID 16109380]; POLR2A (BIND) [PMID 15899964].
ZNF880 interacts with RBL2 (BIND) [PMID 15525513]; RUVBL1 (BIND) [PMID 15829968]; SERPINB13 (BIND) [PMID 15829968]; SP1 (BIND) [PMID 15838506]; TAF1 (BIND) [PMID 15899964, 15988478]; TBP (BIND) [PMID 16137620]; TP53 (BIND) [PMID 16009130]; TP73 (BIND) [PMID 15893728]; XRCC5 (BIND) [PMID 15910003].